Set: regulation of T cell apoptotic process
Species: Homo sapiens
Database: Harmonizome dataset GO Biological Process Annotations 2023
Description: Any process that modulates the occurrence or rate of T cell death by apoptotic process. (Gene Ontology, GO_0070232)
Link: http://amigo.geneontology.org/amigo/term/GO_0070232
Set type: biological process
Association: gene-biological process associations from curated gene annotations
Measurement: association by literature curation

Genes (12):
- PRKCQ (protein kinase C theta)
- LGALS16 (galectin 16)
- CCL5 (C-C motif chemokine ligand 5)
- CD274 (CD274 molecule)
- PDCD1 (programmed cell death 1)
- LGALS3 (galectin 3)
- IDO1 (indoleamine 2,3-dioxygenase 1)
- PIP (prolactin induced protein)
- PRELID1 (PRELI domain containing 1)
- RIPK3 (receptor interacting serine/threonine kinase 3)
- PRKD2 (protein kinase D2)
- JAK3 (Janus kinase 3)
